GW644007X
Homo sapiens, Probes & Drugs

Targets (5):
- CLK4 (CDC like kinase 4): inhibitor; biochemical pActivity 5.76
- GSK3B (glycogen synthase kinase 3 beta): biochemical pActivity 5.6
- ILK (integrin linked kinase): inhibitor; biochemical pActivity 5.68
- IRAK3 (interleukin 1 receptor associated kinase 3): inhibitor; biochemical pActivity 5.82
- RET (ret proto-oncogene): inhibitor; biochemical pActivity 5.92
